Organism: Homo sapiens
Source: Harmonizome dataset GeneRIF Biological Term Annotations
Set type: biological term
Association: gene-biological term associations from literature-supported statements describing functions of genes
Measurement: association by literature curation

Genes (40):
ABCB1, ABCC8, AQP4, BCHE, BCL2, BRAF, CCR7, CD209, CDKN1A, CFLAR, CKMT1A, CR1, CXCL10, FOXP3, HGF, HVCN1, IFNG, IL15, IL1RN, KCNJ11, LOC642355, LTB4R, MIR142, MIR223, NEDD4,
NFATC3, PDLIM7, PML, PTEN, RAG1, RAG2, RARA, SCUBE2, SOD2, TGFB1, TRA, TRB, TRPC5, UBA5, UBC

Set: transferred
